Organism: Homo sapiens
Source: Enrichr library Jensen TISSUES
Set type: genes or proteins expressed in a tissue or cell type
Resource: http://tissues.jensenlab.org/

Genes (10):
- NKX6-2 (NK6 homeobox 2)
- HAO1 (hydroxyacid oxidase 1)
- MTOR (mechanistic target of rapamycin kinase)
- MGAM (maltase-glucoamylase)
- TARBP2 (TARBP2 subunit of RISC loading complex)
- XK (X-linked Kx blood group antigen, Kell and VPS13A binding protein)
- TCOF1 (treacle ribosome biogenesis factor 1)
- ERICD (E2F1-regulated inhibitor of cell death)
- BRIX1 (biogenesis of ribosomes BRX1)
- PLS1 (plastin 1)

Gene list: Honey
